Akodon lutescens puer: curated Gene Ontology annotations
Source: UniProt-GOA
Evidence codes: ISS sequence or structural similarity

mitochondrial inner membrane (cellular component, GO:0005743)
- MT-CYB (Cytochrome b): located in, ISS
